Disease: complex cortical dysplasia with other brain malformations 11
Species: Homo sapiens
Database: Rat Genome Database disease ontology annotations
Description: A complex cortical dysplasia with other brain malformations characterized by dilated ventricles and reduced white matter and associated with axonal developmental defects that has material basis in homozygous or compound heterozygous mutation in the KIF26A gene on chromosome 14q32.
Identifier: DOID:0061142
Synonyms: CDCBM11
Parent terms: is a autosomal recessive disease; is a complex cortical dysplasia with other brain malformations
Evidence codes: IAGP association of genotype and phenotype

Genes annotated directly (1):
- KIF26A (kinesin family member 26A): IAGP from ClinVar; IAGP from OMIM; IAGP from ClinVar PMID:25741868
